# Lamellar Ichthyosis, Autosomal Dominant Form

Organism: Homo sapiens
Source: Rat Genome Database disease ontology annotations
Evidence codes: IAGP association of genotype and phenotype

Genes annotated directly (1):
- ASPRV1 (aspartic peptidase retroviral like 1): IAGP from ClinVar; IAGP from OMIM; IAGP from ClinVar PMID:25741868

Identifier: DOID:9003075
Synonyms: ADLI; autosomal-dominant lamellar ichthyosis; lamellar ichthyosis, dominant; nonbullous ichthyosiform erythroderma, dominant form
Parent terms: is a ichthyosis
